# Lymphoma_Piccaluga07_91genes

Organism: Homo sapiens
Source: GeneSigDB
Tissue: Lymphoma
Study organism: Human
Platform: affy_U133Plus2
Source paper: PMID 17304354, Table6s1

Table 6s. Genes down-regulated in PTCL/U vs. normal T-lymphocytes (corresponding CD4+  CD8+ and HLA-DR+ elements)

Genes (81):
MAFF, DUSP8, HAUS3, RNF139, ING3, PTP4A1, GADD45A, TP53INP2, MAP3K8, PDE4D, IRS2, RLF, CNOT6L, RP11-24B21.1, THAP2, DYNLL2, HIPK1, PIGA, SBDS, JMJD1C, BCL10, ZBTB10, EIF5, NR4A3, CREM,
IRF2BP2, CCNL1, ITPKB, TIPARP, TAGAP, EIF1, STK17B, CSRNP1, KLF10, JUND, TMX4, TOB1, MGAT4A, ZNF331, CBX4, WIPF1, ZFAND2A, RORA, DNAJB6, PCIF1, RSRC2, MKNK2, PPP1R15A, ZMYM2, SERTAD1,
FOXP1, KLF6, JOSD1, HECA, SETD2, HSPA14, AC079305.10, PER1, H3-3B, RASGEF1B, CHD2, MOAP1, PELI1, DDX24, GADD45B, ZFAND5, FBXO33, YPEL5, JUN, MYLIP, CD69, CLK1, NR4A2, TNFAIP3, IFRD1,
RGCC, EPC1, ZBTB24, JMY, DUSP2, RNF103
